vacuolar proton-transporting V-type ATPase complex assembly
Saccharomyces cerevisiae S288C, Gene Ontology annotations

The aggregation, arrangement and bonding together of a vacuolar proton-transporting V-type ATPase complex, proton-transporting two-sector ATPase complex that couples ATP hydrolysis to the transport of protons across the vacuolar membrane.

Identifier: GO:0070072
Parent terms: is a proton-transporting V-type ATPase complex assembly
Aspect: biological process
Evidence codes: IBA biological aspect of ancestor; IDA direct assay; IEA electronic annotation; IGI genetic interaction; IMP mutant phenotype; IPI physical interaction

Genes annotated directly (9):
- BIG1 (Big1p): acts upstream of or within, IGI with VMA21 PMID:39259764; IMP PMID:39259764; IPI with VOA1 PMID:39259764
- PFK2 (6-phosphofructokinase subunit beta): involved in, IMP PMID:24860096
- PKR1 (Pkr1p): involved in, IGI with VMA1 PMID:16926153; IMP PMID:16926153; IEA; IBA
- RAV1 (Rav1p): involved in, IDA PMID:11844802; IBA
- RAV2 (Rav2p): involved in, IDA PMID:11844802
- SKP1 (SCF ubiquitin ligase subunit SKP1): involved in, IDA PMID:11844802
- VMA21 (Vma21p): involved in, IMP PMID:9660861; IEA; IBA
- VMA22 (Vma22p): involved in, IMP PMID:7673216; IEA
- VPH2 (Vph2p): involved in, IMP PMID:9325326; IEA

Complexes and other annotated entities (1):
- RAVE complex: involved in, IDA PMID:11844802
